Organism: Homo sapiens
Source: Enrichr library Jensen TISSUES
Set type: genes or proteins expressed in a tissue or cell type
Resource: http://tissues.jensenlab.org/

Genes (9):
HSA-MIR-135A-3P, MIR543, PDK3, SERINC1, SPATA33, TPM1, TPM4, TRIM60, TRIT1

Gene set: TM-4_cell
